Organism: Homo sapiens
Source: Gene Ontology annotations
Aspect: molecular function
Evidence codes: IBA biological aspect of ancestor; IDA direct assay; IEA electronic annotation; IMP mutant phenotype; ISS sequence or structural similarity

Genes annotated directly (9):
- LRRK2: enables, IDA (has input MAP2K4; has input MAP2K7) PMID:19302196; IBA
- MAP3K10: enables, ISS; IBA
- MAP3K11: enables, IMP PMID:15258589; ISS; IBA; IEA
- MAP3K20: enables, IDA PMID:11836244; IDA (has input MAP2K4) PMID:11836244; IDA (has input MAP2K7) PMID:12220515; IDA PMID:14521931; 1 more
- MAP3K21: enables, ISS
- MAP3K5: enables, IDA (has input MAP2K7) PMID:11959862
- MAP3K9: enables, ISS; IBA
- RIPK1: enables, IBA
- RIPK2: enables, IBA

GO term: JUN kinase kinase kinase activity
Catalysis of the reaction: JNKK + ATP = JNKK phosphate + ADP. This reaction is the phosphorylation and activation of JUN kinase kinases (JNKKs).
Identifier: GO:0004706
Synonyms: JNKKK
Parent terms: is a MAP kinase kinase kinase activity
